ICD10:Q5
Homo sapiens, DISEASES (Jensen lab), knowledge channel; confidence from 1 to 5

Genes annotated directly (2):
- HSD17B3 (hydroxysteroid 17-beta dehydrogenase 3): confidence 5, MedlinePlus | confidence 4, UniProtKB-KW
- LHCGR (luteinizing hormone/choriogonadotropin receptor): confidence 5, MedlinePlus

Genes annotated directly: confidence 4, UniProtKB-KW (6):
- AMHR2 (anti-Mullerian hormone receptor type 2)
- NR3C1 (nuclear receptor subfamily 3 group C member 1)
- CYP19A1 (cytochrome P450 family 19 subfamily A member 1)
- AMH (anti-Mullerian hormone)
- AR (androgen receptor)
- SRD5A2 (steroid 5 alpha-reductase 2)
